# PC-MYB1 (AT4G32730) (part 3 of 3)

Organism: Arabidopsis thaliana
Source: AGRIS AtRegNet

DAP-seq targets, PMID 27203113, continued:
AT5G25280, AT5G63168, TTR1, NF-YB6, AT1G27100, AT4G34770, AMT2, WAVE5, AT2G39490, PLP4, AT1G52390, AT5G26160, IRX3, AT1G18382, AT2G44340, AT4G22120, AT1G60783, AT5G59395, NUDX26, AT4G23090, AT3G13898, AT4G14620, AT3G16020, AT3G63210, ACP4,
MIR2111b, ROPGEF7, AT2G18480, AT3G20085, AT4G12150, QUA1, 5PTase12, AT1G01150, AT1G56520, AT4G09060, AT5G06520, AT5G63620, MIR399e, AT1G70949, ERF5, FIE, PSBR, FY, AT4G16380, SOS2, QRT2, AT2G04020, AT1G32090, PIN6, AT3G50764,
PDX1.2, AT5G03870, AT1G77960, AT5G57210, IRX9-L, EDA2, RABA1e, GALS3, AT3G24760, UMAMIT30, AT3G44704, AT2G34655, AT1G20320, UMAMIT43-psi, AT1G72250, AT3G27327, CAX3, RPSAb, RSL1, AT3G15220, PUM16, YSL5, MIR163, PP2-B14, GSTF3,
AT2G20790, AT2G39725, AT3G20655, G3Pp1, AT1G29715, LPLAT1, AT2G37310, SVL3, PLL1, AT1G05170, AT3G07320, AT1G02300, AT4G04980, AT3G61690, AT4G36750, emb1473, AT1G80450, AT2G14846, AT1G59660, VSP1, PRF4, AT1G55450, AT3G49630, GBF2, AT5G63370,
AT4G13960, AT1G01930, UKL2, sks17, AT5G04250, SMAP2, AT5G49525, MIR171c, AT5G64710, AT2G36145, GH9C3, PTAC12, AT1G13130, NAC012, AT3G05685, AT4G20390, FIM5, AT3G03440, NCED2, AT1G70130, PIP2;8, PTL, AT2G05420, PUX4, AT5G49840,
AT3G45620, AT5G48350, AT1G28080, VEL1, AT1G02460, AT3G06070, AT5G37160, AT3G16370, AT2G41250, AT4G12680, EXPA24, Iqd4, AT3G25990, AT2G01330, AT1G43860, AT3G53430, HSL2, MIR168a, AT4G34220, AT3G46860, AT5G53050, AT3G53990, AT1G51300, CMPG2, AT5G25500,
BETAG4, NIP5;1, AHA10, AT5G50360, AT3G28640, NAC003, AT1G04040, NPC6, RAB1A, AT1G72870, EGY2, MIR774a, FRA8, OFP12, COPT3, BAT1, AT4G13490, AT5G41761, ABCB20, AT5G38710, AT5G59600, UMAMIT25, AT3G06760, LPPepsilon1, AT1G70985,
HCF153, PSD3, PME1, CYP84A4, AT5G16250, AT3G62380, AT4G03115, AT4G08210, AT2G37810, AT1G68526, AT2G19890, AT4G26380, SUP, AT1G44382, AT3G43180, AT3G01740, AT1G35450, TET9, AT4G11730, RABE1b, APT2, DAYSLEEPER, AT5G60310, CYP71B20, AT2G30930,
FEZ, LCR81, AT5G58810, PGP10, PRL1, AT3G26530, RCK, AT3G50505, CAC2, AT1G31870, CSP41A, AT2G40530, AT1G35700, AT1G52810, AT1G73390, AT1G32860, AT1G64360, AT1G70480, ELI3-1, AT4G02170, SWEET12, AT1G62045, RS3, APX2, AT3G59680,
KEG, AT2G02630, TPC1, AT2G25910, 3xHMG-box2, AT4G39235, TT5, RAB7A, AT5G41730, ET2, AT1G69130, AT5G19120, AT5G52770, AT4G37660, ARF17, MEE12, AT2G27950, DUF7, AT3G02190, AT4G19930, AT5G10880, AT1G75460, RAS1, AT5G59230, AT5G43120,
AT5G66550, AT2G01023, DUF8, AT1G76240, RIK, AT4G34600, AT1G52840, CDC48B, HSFB4, AT4G12432, AT5G66740, AT3G44390, AT2G24960, AT5G03590, AT4G23120, UGP1, AT5G02760, RKL1, TGA10, MIR394a, SUB, AT5G16700, AT4G37445, AT5G13720, AT2G27229,
SCL1, AT4G22490, AT2G13690, AT3G48950, AT3G60420, AT3G49960, AT3G53470, AT1G69980, AT2G40010, AT3G51280, AT5G08650, AT4G24275, AT2G20400, AT3G62850, DEL3, AT2G34010, AT5G64690, AT1G14580, AT5G19970, TL29, AT1G75720, AT3G50390, AT3G45680, AT2G28510, AT1G63206,
ERL2, AT2G28790, AT2G34590, ELIP1, MYB52, AT2G46360, GLIP4, AT1G08210, HB-7, MYB95, AT4G25980, AT5G03837, AT3G14190, AT3G27360, MYB85, AT2G29240, AT3G52700, AT5G06480, PFA-DSP1, CYP710A3, ENODL13, AT1G77145, AT4G25930, SNF7.2, ADF3,
AT3G04715, GAE6, AT5G67245, NUDT18, AT1G06475, HCF136, C/VIF2, AT1G35610, ATHM2, AT5G24318, BGAL4, AT1G60760, EDF3, UBP23, LAC1, AT5G38460, PG1, UMAMIT31, SDE3, SKIP2, AT5G44290, LOB, CSLB02, AT2G22610, DCL2,
AUF1, YAB5, VOZ1, AT5G11600, 4CL5, AT3G16070, HB-12, AT3G22910, TT8, IDH2, AT5G51680, THA1, AT4G36590, WPP2, HIPP22, AT5G60520, TRM12, GPX4, AT4G34300, SUT2, emb2739, PDE338, AT1G66190, AT2G24696, AT1G22550,
AT1G55690, ATR, AT5G26050, AT5G08240, AT2G24970, OFP2, AT5G38990, CTL2, UBC9, AT1G02960, VPS35A, AT5G03110, AT1G63600, ROC3, REM1, AT1G47813, LHCB4.3, NDL1, AT1G32190, RS2Z32, HPL1, AT4G35130, AT5G49370, REV3, MCCA,
NAGS1, C2, NCED6, ABI3, LOG7, AT1G10090, AT3G30724, AT3G44450, AT1G14780, AT1G66450, AT4G38200, AT2G25790, AT5G44575, AT5G62130, AT2G02620, AT3G25130, RBL2, TTA1, OGG1, HS1, AT1G76185, AT2G27680, AT1G52140, AT3G11395, AT3G21400,
RABA3, ACX3, CIPK25, AT4G03010, AT4G10070, AT3G29110, EXO70G1, VDAC3, AT5G43830, NIP3;1, AT1G78450, AT5G06790, ZFP3, AT1G77160, AT3G45840, AT1G70720, AT1G05660, AT2G45520, AT5G18450, AT2G01275, WOX8, CRS1, AT5G22180, ATBETAFRUCT4, ASP1,
AT3G15890, TLP8, SKU5, AT1G19320, AT4G25780, AT2G25520, SRF3, DUF2, ADC2, AT4G32870, AT5G64550, AT1G11990, AT1G18280, AT1G52330, AT2G31690, BXL3, AT2G16190, AT3G24020, FBS1, AT4G36925, AT2G30990, DER1, AT3G03290, AT5G59790, GAPB,
AT1G30250, AT5G25240, AT2G26860, CRF10, BAS1, BEE1, AT1G05780, AT4G18340, CSLA14, OPT9, UMAMIT8, AT5G42200, AT3G14840, AT5G24570, AT2G37440, TMM, AT3G15290, GHS1, ROH1, AVA-P4, AT3G20590, AT3G60110, UTR2, AT2G36040, SPS2,
GPDHp, ORP4C, AT1G56210, EDA34, FLA3, AT4G14390, AT1G22767, AT4G18940, SPL, HA9, SBE2.2, AT5G15610, AT5G66500, AT4G12840, AT5G42720, AT1G05370, CAF1a, VRN1, GNC, FMO GS-OX1, AT3G22550, AT5G65380, AT3G06870, MCA1, HTR11,
BSK3, PID, AT2G19420, AT3G27150, AT1G33120, DEG15, AT2G21780, AT2G11235, AT2G16710, AT1G66710, PLS, AT5G24200, AT1G61255, XERO1, HIPP21, UMAMIT28, HB-1, JAZ5, OBP4, AT3G51720, AT2G37470, AT1G62766, MYB25, AT1G25390, AT2G19840,
AT1G63720, AT1G61850, AT5G64230, AT2G14490, AT5G04210, AT3G04930, HD2C, HXK3, M17, PRSL1, AT1G54420, ARF1A1C, GulLO6, AT5G17073, AT1G26270, PUM7, AT1G28640, HTH, ARL, HDG8, AT2G46850, GA20OX3, EMB2369, AT5G51030, PGSIP8,
ALMT12, AT1G07160, GSL12, CYCD1;1, AT3G62040, ARD4, PRP2, KUP11, AT1G33760, AT2G26340, AT5G59050, SADHU4-1, AT5G35914, AT4G10507, AT5G02385, EMB1075, AT5G01910, AT1G21020, AT1G61475, TET17, KLCR1, AT3G50520, AT3G45070, AT2G12646, AT4G15450,
AT1G55550, AT4G01410, AT4G10440, AT4G22066, SDG35, AT3G16600, AT5G46610, ICDH, AT3G02430, AT2G33140, SCN1, AT1G14270, AT1G42420, GLX1, AT4G37880, AT4G10010, CNX5, LRB1, AT4G39790, emb1129, AT1G05440, AT2G24735, TOC132, AT4G02005, PIL5,
AT3G22160, SWEET8, AT1G34420, AT3G28160, AT3G28193, AT3G53960, AT3G48515, AT3G28040, SYN2, GPX8, AT2G24545, RBCS2B, AT3G46110, ECA2, AT3G28760, AT1G15490, AT5G61450, AT2G42970, AT5G64730, QWRF6, MYC3, CYP81D4, AT1G76911, CYP78A6, AT1G72510,
AT1G36570, AT5G14460, AT5G01120, AT2G40120, GAMMA CAL1, PKP-ALPHA, PG2, AT3G22970, AT4G35070, AT4G34760, TBL32, AT3G19780, PUP18, AT3G49450, AT5G55150, AT5G15510, LCR54, IVD, AT5G23110, NET1A, AT3G51390, AT2G17055, AT5G42560, AT5G57040, AT3G01260,
ARR3, UGT73B2, AT1G12030, ITPK4, RLP11, AT1G21475, WRKY14, AT1G48190, AST91, AT1G66310, AT2G05160, AT4G15980, OZF1, AT1G30300, ASP5, GATA6, AT4G21903, RDM4, AT1G68110, AT3G46420, AT2G39360, YUC5, AT2G15740, AT5G23160, LINC3,
AT3G58060, AT3G25719, AT3G45285, AT4G35985, OPT1, AT3G47800, FRS2, CYP71A13, LCR28, BGLU21, HSP60, AT1G70820, AT3G18773, XBAT35, GLR3.4, RR21, GPAT8, AT1G12960, ASL15, LAP5, OBP1, RL1, AT5G39370, FSD1, ACA6,
AT3G31420, AT4G01575, MPI7, SPD1, AT2G19920, AT1G53420, HOL2, RBP1, AT3G14240, AT2G41790, AT5G03810, AT1G07473, UBP14, LBD9, AT5G58660, AT3G06778, FUT11, HKL3, AT2G39975, AT5G10020, GATA7, AT1G33100, AT1G09680, NIP1;2, AT4G39780,
AT4G16930, AT1G51770, RALFL20, AT2G32788, AT3G18180, ILR1, CKX7, ARF4, PLA2-BETA, GSTU6, AT5G10310, SWEET7, AT5G50410, CLC-B, AT4G36000, AT1G25370, AT3G19310, EMB3135, AT5G51770, AT2G22270, AT5G18220, UGT72E3, EMB2654, MIM, SUMO1,
NUDT4, RAB8, AT1G69660, SCPL9, AT3G22968, GolS3, RAP2.2, ANT, AT3G51540, AT4G36660, AGL43, IAA33, AT5G15180, UBQ14, GH9B1, AT5G57123, AT4G01730, AT5G01290, AT1G17145, AT1G26500, AT2G20330, AT3G51930, CBP60G, AT2G44600, PLA2A,
AGL20, AT3G25600, AZG1, AT5G22080, AT4G13790, AT1G35570, AT1G02660, SMC3, CPK5, AT1G33590, AT4G01516, CYP705A2, AT1G72850, AT5G35370, CLE43, WRKY13, AT3G25810, TRX-M4, AT2G05580, FBS3, ACT8, AT5G41710, DOF4.3, AT5G46600, AT2G32520,
MYB30, AT1G11730, AT2G28080, HVA22G, SK13, HVA22C, MYB3R-4, AT4G22530, AT5G66600, PRP4, AT5G53815, AT1G64010, AT1G32690, UGT71B5, AT3G60320, AT5G24610, AT2G29670, AT4G31740, AT2G19460, AT1G78330, AT4G19420, TMAC2, CDKD1;3, TIP2;3, AT5G64130,
AT3G05260, GA2OX4, BRL1, IAA19, SVL1, iqd2, bHLH38, AT1G78476, AT2G37555, AT3G15548, AT3G25640, PMT2, AT3G01472, ABCG13, UGP2, AT5G39430, AT5G56260, SDR2, AT1G31990, AT1G22420, MAP1B, BLI, ETC2, PHO1;H1, GAPCP-1,
bZIP6, IKU2, CYP51G1, CRK37, AT3G53930, AT1G61260, IDD4, AT1G78860, AGL53, AT4G26670, AT1G69570, ALPHA DOX2, MAKR6, YUC3, HLS1, CRK42, PMAT1, AT3G44205, CYP703A2, RLP38, LQY1, PUP4, AT1G72460, SHD, AT1G01990,
AT5G27850, UBP17, PnsB5, DWF1, AMP1, KCS15, AT1G69800, AT5G22390, AT3G07230, OEP80, RAN4, AT2G46600, AT4G33565, ABCB9, LOG3, AT1G05650, AT5G42910, AT5G25102, AT2G25220, AT3G12930, AT5G37540, AT2G13350, AT5G67090, AT5G14900, AT1G47350,
AT5G50120, LAC11, AT2G04740, DIR6, MIOX4, CK1, AT5G37790, SUS1, FLS4, EDA11, AT2G43560, NAC071, AT2G14115, AT1G64430, AT2G38510, AT3G11250, AT5G42220, KAT2, AT3G44810, scpl29, CYP77B1, EDA6, AT1G14040, AT3G11590, AT2G30060,
PDF2.1, FAH1, GASA2, SULA, AT2G14910, VPS24.2, AGP21, TPPB, AT4G38980, PGSIP1, AT5G54860, AT1G53860, AT1G47440, AT3G06520, GTR2, GulLO5, AT2G29160, PCS1, AT1G62030, AT4G39720, AT5G45210, AT2G17650, AT1G69060, LACS1, PAP17,
ADF9, UBC27, AT3G55646, AT5G65180, PPa2, AT5G54062, AT4G01130, AT5G41450, AT1G54920, AT5G46980, TBL4, WRKY74, 4CL2, AT5G66985, AT3G06240, AT2G02515, PEX11C, CHR34, ZFN2, GAD, AT1G02490, ALDH2C4, EXL4, ATOBGM, AT3G49210,
WRKY65, AT5G36903, SSL4, EXPA2, AT5G66310, AT1G54930, AT2G38160, WRKY53, AT3G60690, AT5G11470, AT1G65550, AT2G31271, MAPKKK15, AT5G51470, CYP705A16, AT2G40095, MAPKKK16, LECRKA4.1, AT3G14520, AT1G60060, BAT5, AT4G23520, NAC014, TPPD, AT1G53635,
AT4G11440, AT4G09784, RAC3, AT5G04235, AT5G45170, CRK26, AT3G51670, CPK15, NTRC, UGT71B6, AT5G10890, AT2G01630, AT3G29635, BXL2, ABCB1, AT1G48280, ACX6, AT4G25845, AT1G29670, MYB55, CAB1, CYCB1;1, CES, GH9B7, AT5G60760,
AT3G26470, GTE2, NRAMP5, NLP1, AT5G40320, AT4G33230, AT3G30778, AT5G41890, AT5G57790, OFP15, AT5G21940, GPAT6, RAD51D, TRM11, AT5G14770, MMZ1, AT4G26542, AT5G19060, DIS2, AT3G10260, ABCB28, AT5G06730, AT5G15060, AT2G45685, AT1G03220,
ALIS1, AT5G10650, AT3G24850, AT3G16180, GLIP3, AT4G39970, PME38, AT1G66250, AT5G13181, RAN-1, AT3G05640, RSH4, AT3G21330, AT2G31080, AT1G33840, AT2G33420, CYP71B37, AT4G21192, UNE5, GLP4, MYB84, TBL10, RALFL5, AT4G01865, AT5G46900,
AT1G17310, PEPR2, BGLU15, AT3G05670, AT4G03340, AT1G62835, PUM4, AT1G10530, AT1G52190, CDC2, AT4G36370, EIN2, SHOT1, ACL, AT5G06540, CYP718, AT5G64855, FRS8, AT3G30460, CYP96A3, AGG3, AT4G03420, AT3G04920, AT1G76920, GSR2,
AT3G62180, AT3G46310, SHV2, AT5G19095, RTL1, AT4G31110, AT3G56080, AT1G77932, TTL4, AT5G56975, AT5G25930, AT5G38600, LCR57, AT1G50270, BIK1, AT4G14300, AT3G50730, MYB3R-5, WRKY36, AT1G62050, AT5G40060, AT5G05310, BCA4, AT2G44940, MYB51,
AT5G62830, CYP86A7, AT4G13710, AT5G63130, AT2G40960, RAV1, AT5G22050, AT1G27120, AT5G40790, CYP722A1, AT3G45670, ECHIA, BAG5, AGO9, AT2G14280, AT5G65170, AGL19, LSH10, AT1G22160, AT1G64195, AT4G03063, AT5G46970, AT3G25880, CBL8, GATL6,
TTL, AT3G04320, AT3G03272, RABA6b, AT5G55100, AT2G14290, AT4G11810, AT2G36240, MYB108, AT5G56240, AT3G02640, AT2G34190, RLP14, AT2G38070, AT2G38370, AT2G05750, AT5G34854, CMT3, HSC70-1, AT3G21481, BTI2, AT3G44830, CYP72C1, AT5G59130, AT3G48650,
CP1, ROPGAP3, AT2G42700, AT5G35660, AT4G20040, AT1G04910, AT2G14980, SYN4, AT1G34630, BEH4, AT2G27630, AT5G48175, AT2G27900, AT5G44860, AT3G03510, AT5G06590, AT2G41190, ZAT, EDA7, SNZ, GA2OX7, AT5G02570, EDL2, MT2A, IAA9,
EIN4, AT4G01780, AT1G27670, MIR399c, AT3G57490, AT5G53205, ABCB2, AT2G33550, AT3G03610, AT5G59450, CYCB1;5, AT1G75090, SCRL18, AT1G58320, AMY3, AT5G63350, RCY1, CRF8, SCL30, AT5G62260, AT5G28635, AT5G59680, AT4G01110, AT5G44770, AT2G28870,
HB31, AT2G26450, AT5G64541, RR3, AT1G07280, AT1G14810, WTF9, ABH1, RPN8A, AT5G59190, AT1G63300, AT2G40520, AT1G63520, AT5G25757, AT5G56120, AT5G05820, AT3G21770, AT5G41310, AT1G07850, AT1G26160, LSU1, NAC004, AT2G40233, YUC6, WRKY8,
DIN2, AT4G23580, AGL98, KCR1, AT5G05280, ILL1, MIOX2, BZO1, AT5G39080, AT4G04632, TET4, GulLO3, WOX12, AT1G51210, FAF2, AT2G28130, CIPK17, SQE3, AT2G06822, AT5G45910, AT5G06020, CSY5, LAC10, AGAL1, AT2G10710,
AT5G04310, AT3G30456, AT2G12462, MIR169n, AT4G06487, BUB3.2, ACR3, ENODL12, OPT6, AT3G44240, HMA1, AT3G18535, AT1G55546, PARVUS, CHX26, UBP11, CYP98A3, AT1G49840, EXPA15, SULTR3;1, EMB1303, TCX2, MIA40, AT3G09405, BGLU17,
AT1G70581, AT1G31835, ABCG15, EMB2261, HEXO1, AT4G37175, AT1G12450, YDA, AT5G02550, AT4G23910, AT5G62580, AT2G37585, SPS1F, MAC5A, AT1G65875, AT2G44670, AT1G51830, ABCG42, ENO1, WOX10, AT1G68630, AT5G38700, TCP16, AT1G70250, AT2G30650,
scpl3, AT2G18200, AT3G57160, ABCG3, LPP4, WRKY49, AT3G11460, OTP43, AT4G30240, AT5G45240, AT1G34250, AT5G67550, AT3G01230, AT5G24352, AT3G23020, TUB8, AT1G23390, IMK2, AT1G11960, AT3G43654, NAP1;3, AT4G02325, FRB1, MYB93, PDE337,
EMB2758, AT1G61830, PRA1.B3, AT5G46060, ATSPS4F, DIN9, ADPG1, AT2G39530, AT1G07500, ZYP1b, EXO70H3, AT2G38465, AT4G18596, AT2G28960, SBT4.12, BRH1, VIT1, XTH6, ARR4, AT5G64320, AGF1, WAG1, AT2G05720, AT1G13780, PAB7,
COR47, AT2G24560, AT3G43402, AT2G18010, PAS1, PHT1;4, ABF1, NTRA, KNAT7, EMB2753, SULTR3;2, SRF5, AT2G23673, AT3G43670, AT2G20350, AT3G26990, UNE7, ADG1, ESE2, AT3G32980, AFH1, AT3G47010, AT5G18320, AT3G53630, CPC,
NCED5, AT1G62420, AT2G24360, RIE1, HXK2, AT3G51710, DAU1, AT1G36970, AT3G06150, AT2G39805, AT5G62420, TT10, AT1G07480, AT4G10750, AT4G16830, ZCF37, ACR7, AT1G21070, AT5G15030, ERF-1, AT4G21360, CAM8, AT4G14615, TH7, WNK9,
AVA-P1, AT3G21710, AT5G28673, AT3G18950, AT1G74780, AT3G44160, AT4G00356, AT5G22100, AT2G17760, PAL4, AT1G42350, BGLU36, NAC048, PLDGAMMA1, AT5G63940, TBL34, GolS4, AT5G53720, AT1G26540, AT1G06890, AT3G28660, ASG1, AT1G04380, AT2G48130, ACA8,
TRM24, ARCK1, GH9B18, PP2-A3, SDG38, AT2G07550, AT5G52355, AT1G18810, MIR867, AT1G28240, AT1G26350, AT5G55180, AT5G38314, UBC17, AT3G55020, AT2G33160, CLE3, SQP2, ALMT6, AT2G41830, GAD3, MSL10, AT1G60070, AT1G06260, AT4G02090,
AT4G39753, NRT1.6, AT1G60130, AT1G23970, AT5G20860, AT3G50230, HA2, AT1G48830, AT1G24530, AT1G53070, AT2G17540, CSP3, EFE, AT5G13360, AT3G23420, AT5G17140, CRR42, Tudor1, REM22, TTN5, GGH3, BRL3, AT5G51900, RAPTOR1, UNE9,
GPAT1, AT1G74440, AT4G17960, AT3G46500, AT5G04670, NUDT8, LTP12, AT5G35780, SDR4, AT5G26260, AT2G18720, PSBY, MYB62, AT4G02830, UBP10, LCR58, CcdA, MYB117, AT4G09850, ICR1, AT3G06530, SGP2, AT5G55330, AT5G15940, AT2G16005,
RBOH F, BZO2H1, AT3G30733, AT3G02630, DAF1, LAC12, AT3G27270, AT1G48230, KOR2, AT1G26400, HMGS, UMAMIT41, FLN2, FBA2, AT5G38195, CYP83A1, AT3G51890, AT4G15610, RBP-DR1, AT1G77250, AT1G09040, AT1G32049, CYP81D7, AT3G05610, PCFS4,
NAC2, AT3G01015, AT2G01920, AT1G22060, AT2G31460, AT2G02060, AT5G38160, AT3G01980, ACS8, AT1G10050, AT2G13900, AT1G69580, AT1G20540, NADK1, ZF1, CYC1BAT, MYB14, MDP40, MIR866, LACS4, XRI1, AT4G32920, AT2G44925, AT5G66120, AT3G05937,
AT5G22460, CKB1, AT1G76670, SWEET9, AT3G45673, AT1G34281, AT1G05640, SCAR4, AT4G04320, AT3G03940, AT5G37450, AT5G12450, XGD1, AT2G17590, PID2, SEN1, SSE1, IQD13, AT3G01930, ATX1, ROXY2, UMAMIT7, BGL2, PLP9, AT2G15360,
AT3G28560, APG12B, RLK, AT2G31940, AT2G41410, TLL1, CYP71B23, AT3G61700, AT5G60330, SAUR36, SRC2, AT5G40600, MIR165b, RIN13, AT2G01100, AT5G06570, AT5G50310, MLP-300B, AT5G24313, AT1G75510, AT1G44970, AT1G32110, CCT1, MYB107, OSB1,
AT4G24050, AT5G13845, AT5G02660, NRT1.9, AT1G59535, ProT3, AT3G28610, CCB4, AT1G66130, ATCHX8, TBL38, CESA2, AT5G60070, HB-8, AT5G03980, AT2G30830, MIR393b, AT4G00700, PUB26, AT4G34103, AT3G15536, AT2G25720, GH9A4, AT3G09540, AT5G04000,
RLT2, FIP1, WRKY17, LEA7, ACLA-2, AT3G41979, ABCG1, AT1G63920, AT1G71360, AT4G35750, PP2A-2, AGL89, AT5G58400, TIM9, AT4G38060, CHX15, HBT, AT5G40750, AT5G24450, SWN, AT3G04990, CLE45, AT1G03660, AT1G18120, RLP37,
CKX2, AGP9, AT2G18490, AT4G14600, AT1G64295, AT1G65070, AT2G40620, YUC8, AT5G22530, AT5G39960, AT3G14470, SPX2, AT5G58530, AT1G20990, AT4G14330, PLP1, AT3G46850, BEE3, AT2G19220, AT5G19880, AT4G24480, AT2G47830, PLDGAMMA2, AT1G72550, AT1G79470,
AT1G56690, AT3G50850, AT5G45700, AT5G64600, AT2G37070, AT1G50930, AT4G22370, AT4G32290, AT5G63520, AT5G66780, Fes1A, CAMS1, HON4, AT2G41960, CYP705A28, PRP3, AT4G13580, SRG1, MEE23, 2-Cys Prx B, AT3G33555, AT4G34588, FLS1, AT5G27730, AT1G56020,
AT3G01513, MAN1, AT4G19360, WOX4, TT7, AT3G23170, AT1G13755, AT3G30170, SUE4, UBC13, TLP1, DEAR3, CIPK13, ftsh7, AT5G05965, GSL1, AT3G60920, AT3G13280, AT3G14580, RGA1, NDA2, AT1G61540, AT1G08440, MIR858a, AT3G06460,
ACR9, AT1G67680, AT1G72175, DWF4, AT4G17810, FAD3, AT1G34044, AS1, AT5G18940, BRG3, CPK24, AT5G24820, AHG1, AT4G01290, NHL2, AT2G19340, AT5G53730, AT2G04063, AT3G63390, ATN, PUB23, IMPA-5, AT2G31620, AT3G50337, LSM3B,
AT5G65340, PHL1, CYP705A24, AT2G25100, AT1G30860, ACA2, AT5G65100, SYP31, IRT1, AT1G15770, ARC6, AT5G36980, cycp3;1, GF14 PHI, AT4G36120, ANAC026, AT1G68552, AT4G28025, AT1G52050, GSA1, AT1G20100, AT4G11350, ER, AT3G29777, HB53,
CSLD6, AT5G53144, AT1G52415, TPR9, AT5G44040, AT5G67120, AT1G02020, AT4G02715, SGT1B, AT1G22570, AT4G21105, AT5G48240, TRM7, AT4G31830, AT4G18823, CIPK16, GRF7, AT4G31960, AT3G43829, ATOZI1, AT3G49910, AT2G44210, APD1, AT5G43950, XYL4,
AT4G17512, AT1G49200, AT4G39670, AT3G05900, AT1G53970, TPR1, AT2G17070, AT4G22760, AT2G37980, AT1G48100, AT1G49000, LCR49, AT1G68810, AT1G76600, MYB115, AT3G29774, AT5G39410, LCR32, AT1G03670, AT1G63430, AT3G18020, ACI1, TLP5, AT5G05090, AT1G71110,
AT2G27420, AT3G44170, AGP14, AT5G62350, AT1G57660, AT1G44020, MPK20, AT1G11684, AT1G47497, AT3G06780, CPK16, AT1G34330, AT5G38550, AT2G17990, AT1G75000, CYP81K2, AT3G48510, CIPK9, AT2G31990, MAKR3, ADNT1, ATCTH, AT1G31335, SIAR1, ARF1,
VPS11, AT1G35880, AT5G25420, AT1G03020, LOX3, BT4, CTC1, AT5G38790, DEG1, AT5G48990, CYP97A3, AT4G16748, RDR2, SPL14, GSTL2, AT5G10690, AGP16, AT1G63820, BOP1, AT1G07920, PTF1, SHN2, AT3G24670, SNRK2.5, RIPK,
TET7, RAP2.4, AT2G23755, AT1G77280, MEMB11, AT4G11876, GLX2-5, AT4G20190, AT3G45310, AT4G32760, NAC067, AT3G05180, AT5G02435, WLIM1, AT5G37010, AT1G15330, AT2G47640, AT4G18815, PUM10, AT2G24280, AT3G11180, IAA18, ROP9, AT5G56520, AT1G62130,
AT2G29660, AT2G38800, AT4G29270, AT1G48953, AT3G13770, PCME, AT1G62520, CYP705A5, AT5G19670, AT4G08910, PAP22, AT5G39870, YUC2, ATHB-15, CNGC9, AT1G31550, AT3G26020, AT1G54020, HTA2, IPT7, PHV, AT1G61660, HEMG2, LST8-2, RLP18,
AT2G41640, UMAMIT36, AT1G48690, AT5G15120, AT3G16280, SCRM2, AT1G21738, ATSMC2, MSL4, AT1G32710, AT5G38170, GLR1.3, AT2G30150, AT3G45230, AT1G67105, AT3G51340, AT5G36160, AT5G05130, AT5G42265, EMB2279, AT2G47780, AT5G02460, AT3G62490, AT3G57320, ABCG30,
AT5G42330, AT5G43570, SESA4, TAG1, FRO1, AT3G46410, AT5G55520, NTMC2T4, AT1G21580, AT3G58800, ATH9, AT4G23540, AT1G58070, AT3G30510, AT1G64240, PMEPCRF, AT3G10310, CLE12, AT5G26090, HDA05, CDPK1, AT2G42320, AT2G03850, F8H, AT3G07080,
XID, AT1G59740, AT3G23080, CLV1, AT2G47540, AT5G60940, ICL, AT2G03360, AT3G19920, MES11, TBL20, AT1G33330, AT2G25565, AT4G14610, ARP2, AT5G16567, AT5G42110, AT4G29620, HSFB3, AT1G51030, AT4G34810, AT5G48430, STN7, EXPA14, AT3G04960,
AT5G08460, AT1G34110, AT1G51610, PS1, MAPKKK19, AT1G27190, AtIPCS1, MUR3, AT3G48235, HCF107, UMAMIT23, AT4G29780, AT4G22860, DGL1, AT1G35780, AT4G10845, AT1G02210, AT3G23245, ILL6, ADAP, MTPB1, AT5G66250, AT1G53180, AT3G48420, NIP7;1,
ASE2, AT1G02040, AT1G13370, HDG7, VAP27-1, AT3G15720, SQP1, RIP2, VPS20.1, RCI2A, ORC5, AT2G27940, AT4G13918, AT2G42480, AT5G66670, AT3G03930, TKL, ABCB6, DRP5A, AT4G24320, AT1G23720, AT3G04040, AT1G64625, AT1G25240, PAD3,
AT5G07770, AT3G62350, APY2, AT5G20950, AT4G14810, AT1G32280, CLUB, AT3G03405, B160, AT1G62120, AT3G02610, GSH1, HK1, EBF2, AT5G53380, AT4G37380, AT5G42250, GALS2, LBD37, AT5G56040, CYCP4;1, COPT1, WIP5, DOF6, AOS,
AT3G01270, AT1G14230, AT2G18320, AT5G37940, AT5G55550, NRT2.6, AT5G64640, ATPMEPCRD, AT1G16510, AT1G60410, AT2G19320, MT1A, AT1G34530, CEJ1, LAC14, RAD51B, AT1G34150, AT4G11390, AT4G16540, sks8, AT1G08170, IGMT3, PIT1, AT5G26617, AT2G22200,
AT5G19090, AT1G52730, AT1G03010, AT5G09430, AT1G13850, AT3G49305, TTL1, AT4G18425, AT2G12770, AT2G01580, AT4G20200, AT1G80140, AT4G39170, ASG8, AT1G79170, BGLU24, MYB7, AT5G54150, AT3G61900, AT5G02170, AT1G69150, AT1G72890, AT3G29570, AT4G29440, AT5G37030,
AT2G16580, AT1G67890, AT5G10390, AT4G02800, AT5G24355, AT3G47200, SOT7, HCC1, WAT1, AT1G33660, AT4G26450, AT5G48605, ATH13, AT5G27500, AGL66, AT1G52870, AT1G80280, AT1G80580, EB1C, AT5G49760, AT2G01710, ATG8B, AT1G62880, XSP1, AT3G03773,
ENODL2, AT3G44970, ABCB21, ZFHD1, VTI13, CCD7, AT1G02630, AT2G30100, SCL13, FRS7, AT5G11970, AT2G16881, AT2G07070, AT1G49990, AT5G57070, TOPP8, AT1G09190, NRPB8A, AT1G19390, SPL12, AT4G28100, XIH, XTH3, HB21, AT5G54100,
AT1G05320, RHD6, AT4G23103, PI4K GAMMA 7, AT5G26060, AT4G05150, AT3G04270, LTP2, AT2G19440, HIK, SRS3, AT2G23450, AT3G51150, AT3G22470, KUP6, AT5G04120, MMP, UMAMIT9, AT1G56300, ERD3, AT4G15430, AT5G28280, AT1G04590, AT5G11460, AT5G50111,
PHO1, AT5G44270, AT4G38300, LARP6a, AT5G28040, ZIP12, RHA1B, SCO1, AT5G42645, AT3G52860, BOR5, RS2Z33, AT4G32110, EDA32, AT4G11950, AT2G37610, TRM15, AT1G64760, GBF3, AT1G53980, AT3G15110, NEF1, SBT4.13, AT3G02840, MBD7,
AT1G07680, AT5G50175, HB16, AT4G21240, AT3G57854, AT4G26540, AT1G50732, AT5G11010, AT5G08320, AT4G02760, HON5, XLG3, AT1G33090, AT5G22555, AT1G46192, AT2G35345, ARF6, AT1G02810, AT5G02730, AO1, AT3G44050, AT4G26490, AT3G60780, AT1G05615, AT3G45220,
MAPR3, APX1, AT2G18620, AT4G19160, AT4G09890, AT1G16025, AT3G12350, AT3G06830, TBL42, AT1G27090, NDT1, AT2G37700, POLH, AT3G50840, LAS, AT1G02610, AT3G01250, AT1G62320, AT3G26445, LUP5, AT2G47150, AT3G42725, AT5G17350, AT1G21680, AT1G53935,
MYB3R-3, AT1G24610, PDK1, SHOC1, AT3G07660, UBP1B, AT3G22340, AT4G05240, AT1G11270, AT2G33400, AT4G22592, RGLG3, RHS6, AT3G31970, AT2G28710, AT4G16460, AT5G13240, AT3G06680, AT4G08430, HVA22F, AT1G78020, HMA4, ASPGA1, SDH1-2, AT3G59440,
AT5G07040, AT1G80850, DJ1F, AT3G28940, AT3G60897, AT4G04340, AT2G26520, AT5G36930, AT5G62800, AT1G14345, AT3G05340, AT5G03880, CRF3, AT1G67590, AT1G47765, AT5G37145, EMB93, MIR394b, ATSBT5.2, BSK8, AIR9, AT3G10770, AT5G62060, ARO1, ICK1,
CRK32, ABCG6, scpl5, CALS1, AT5G02430, AT2G30020, IMB1, AT1G76360, BETA-VPE, AT5G43660, AT3G57450, SWEET3, AT4G01245, CDC20.1, AT3G26872, CIPK5, AT1G71370, AT2G36410, ATCSLA15, AT5G44060, AT5MAT, AT3G46668, COL5, AT1G73230, AT3G51690,
AT5G27290, MIR840, AT5G35170, PUM14, AT5G10560, chx28, AT2G07180, AT1G44542, AT1G68568
